Transcription factor: CRX (cone-rod homeobox)
Species: Homo sapiens
Database: ChEA3 tissue library, colon
Content: genes co-expressed with the factor in samples of this tissue

Co-expressed genes (300):
SAG, ZNF793, SLC35E3, ZNF26, MYLK3, ZNF554, TMEM192, RP11-307A17.2, PGBD4, TRIM72, ZNF713, CA5A, WDR31, ZBTB8B, RPS6KA5, AC110926.4, ZNF382, ZBTB8A, TRIM73, SHISA9, RP11-570L14.1, ZNF665, MTO1, TSPAN10, CFAP97D1,
NPFFR1, CEACAM22P, CYP3A43, TCF23, MORN3, KCNJ6, FAM221A, CCDC122, ZNF426, ZNF850, CFAP74, C5AR2, NANOG, ZNF383, SLC36A2, FAM228B, ZNF506, KCNG4, AC005176.2, SSTR2, HNRNPA1P54, ZNF445, HNRNPA1P40, P2RX5-TAX1BP3, CIMIP5,
C2orf81, MCF2L2, WDPCP, FAM153CP, PCDHGA6, GABPB2, CTD-2521M24.4, METTL21A, RP11-586D19.1, ATXN3, HELB, LRRC57, LYRM4, ZNF527, ASB3, AL354828.1, ZNF843, RP11-231P20.2, RBM22P2, FUT8, GRAMD4P3, ZNF726, ZNF347, TAF8, CLN5,
OLA1P3, RP11-153I24.5, LIN28A, ORAI2, YIPF4, TMEM212, ZNF716, ZNF8, DNAAF1, MLANA, NKAP, PRSS27, KCNA7, ACBD7, SVOP, WTIP, AP1M1, RILPL1, TTC7B, ADAMTSL3, ZSCAN30, CTC-539A10.7, ZNF766, RP11-124D2.7, CACNA1A,
USP8, AC111200.2, RP11-15G8.1, GEMIN6, RIMS2, DAND5, ZNF891, FBXO48, AS3MT, RIPPLY3, KIF6, CYP4F8, TMEM78, TERB1, ADGRD2, FRRS1L, PKD1L2, ZNF70, FLG2, LDHAL6CP, AGO3, HTN3, RP11-624J6.2, CNKSR3, CFAP107,
KLRD1, SLC26A8, C15orf40, CCDC125, HTN1, FTO, SLC27A5, INTU, KYNU, SCD5, RP4-701O16.5, MORC4, ZNF431, MAB21L3, YWHAQP5, KIAA1328, IGHVII-30-43, TMEM45A, RNF222, DENND2C, CYB5R5, PSMD9, SLC19A4P, MAS1, NME7,
ABCA13, ZNF791, CYP1A2, CA5B, NIFKP4, OPA3, AP4S1, HAP1, NEDD4, CNDP1, GOLGA6L22, CACNG8, KCNB1, CATSPERG, SFXN2, PPIAL4G, CHST12, PCDHA4, GALR1, PCDHA9, STAC2, ZNF667, CFAP251, TMEM116, CYSLTR1,
SEC14L6, CCNB3P1, KIR3DX1, ARL10, RP5-1000K24.2, PLEKHD1, ZNF419, TRMT9B, ASTN2, XPNPEP3, SLC4A8, ZYG11A, MTRFR, C8orf34, FAM227A, CTC-281F24.3, AC105339.1, ZNF774, LRCH3, C12orf76, AC017081.1, AC017081.3, ODF2L, ZNF562, RAD51D,
PCDH15, KIAA2012, ST8SIA5, MOBP, SYT5, NOS2P3, ATP6V0A2, C2orf92, SLC36A3, RP11-77H9.1, E2F3P2, ZNF101, AC109486.1, RPAP2, KCTD19, GFOD2, TNFRSF9, RP11-331G2.6, LRRD1, MGAT4C, HYPK, ZNF788P, CSPG4P12, SCAND2P, RP11-58E21.1,
TOGARAM2, SLC4A5, ZFP14, IDO2, RNF115, PSPN, SLC7A14, RP11-74M13.4, RILPL2, SCLY, FAM241A, RP11-111M22.2, PRND, ZNF670-ZNF695, VWA5B1, ZNF483, ZNF66, DRAXIN, ORC4, PNLIPRP1, XKR4, RHD, AC073065.3, RP11-566K19.12, DNTTIP2,
RP11-536C10.3, ASB18, OR7D2, GLB1L3, ZFP42, ADAM32, DNAL1, ZNF99, MIPOL1, ZNF556, CCDC144A, AACS, ZNF583, AP006285.1, AP006285.2, FBXW10, HINFP, IRGQ, CRPPA, TRUB2, OLAH, ST3GAL2, C4orf36, CDHR4, TCEANC2,
SRD5A1, RP11-169L17.3, SPACA9, ZKSCAN3, STK33, ZBTB25, AC004813.1, ZNF765, CCL16, HERC2P8, IZUMO1, HERC2P5, RNFT2, RP11-809N15.3, TMEM213, IAPP, OPRM1, CFAP221, CHRNB4, PARP15, ZDHHC15, SV2B, NUGGC, SLC1A6, CFAP92
